Organism: Homo sapiens
Source: LncTarD

Positively regulated targets (12):
- ANXA2 (annexin A2): Non-small cell lung cancer, ceRNA(miR-1-3p), cell proliferation(+);cell invasion(+);cell migration(+); PMID 31050363
- CCND2 (cyclin D2): Gastric cancer, ceRNA(miR-206), cell growth(+);biomarker; PMID 27192121
- DDX5 (DEAD-box helicase 5): Kidney injury, ceRNA(miR-206), inflammatory response(+); PMID 33635017
- FMNL2 (formin like 2): Lung adenocarcinoma, oncogenic role(+);cell proliferation(+); PMID 27906963
- KRAS (KRas proto-oncogene, GTPase): Lung adenocarcinoma, oncogenic role(+);cell proliferation(+); PMID 27906963
- MAPK1 (mitogen-activated protein kinase 1): Papillary thyroid carcinoma, ceRNA(miR-675), cell proliferation(+);cell migration(+);cell invasion(+);tumor growth(+);cell metastasis(+); PMID 31564913
- MYC (MYC proto-oncogene, bHLH transcription factor): Multiple myeloma, ceRNA(miR-34a-5p), cell proliferation(+);apoptosis process(-); PMID 30389523
- NLRP3 (NLR family pyrin domain containing 3): Kidney injury, inflammatory response(+); PMID 33635017
- NRP2 (neuropilin 2): Esophagus squamous cell carcinoma, ceRNA(miR-613), cancer progression(+); PMID 34516335
- SOX9 (SRY-box transcription factor 9): Lung adenocarcinoma, oncogenic role(+);cell proliferation(+); PMID 27906963
- TACR1 (tachykinin receptor 1): Neuroblastoma, ceRNA(miR-206), cell proliferation(+);cancer progression(-);ERK1/2 signaling pathway(+); PMID 30582709
- TP53 (tumor protein p53): Hypoxia-induced acute myocardial infarction, ceRNA(miR-214-5p), cell injury(+); PMID 31839421

Negatively regulated targets (2):
- MIR217 (microRNA 217): Cholangiocarcinoma, cancer progression(+); PMID 31111617
- MIR206 (microRNA 206): Lung adenocarcinoma, oncogenic role(+);cell proliferation(+); Coronary heart disease, sponge, cell injury(+);PI3K/AKT/mTOR signaling pathway(+); Lung cancer, sponse, cell proliferation;cell invasion;cell metastasis;apoptosis process; Urinary bladder cancer, sponge, cell proliferation(+);cell invasion(+);cell migration(+); PMID 27906963, 30551524, 30417217, 30779067

Regulator (lncRNA or gene): RMRP (RNA component of mitochondrial RNA processing endoribonuclease)
